Organism: Homo sapiens
Source: miEAA, KEGG mature (part 2 of 2)

microRNAs, continued:
hsa-miR-129-5p, hsa-miR-4330, hsa-miR-524-5p, hsa-miR-1199-5p, hsa-miR-4662a-3p, hsa-miR-651-3p, hsa-miR-6500-5p, hsa-miR-19b-3p, hsa-miR-2681-5p, hsa-miR-410-3p, hsa-miR-10b-3p, hsa-miR-142-3p, hsa-miR-7847-3p, hsa-miR-7106-5p, hsa-miR-6846-3p, hsa-miR-761, hsa-miR-299-5p, hsa-miR-548av-3p, hsa-miR-2355-5p, hsa-miR-7705, hsa-miR-1306-5p, hsa-miR-6804-5p, hsa-miR-6887-3p, hsa-miR-4692, hsa-miR-6774-3p,
hsa-miR-4491, hsa-miR-4678, hsa-miR-27b-3p, hsa-miR-6760-5p, hsa-miR-335-3p, hsa-miR-4423-3p, hsa-miR-512-5p, hsa-miR-3688-5p, hsa-miR-4728-5p, hsa-miR-506-3p, hsa-miR-26a-5p, hsa-miR-595, hsa-miR-135a-3p, hsa-miR-34b-3p, hsa-miR-6825-5p, hsa-miR-5089-3p, hsa-miR-5006-5p, hsa-miR-6789-5p, hsa-miR-6132, hsa-miR-523-5p, hsa-miR-4763-5p, hsa-miR-122-5p, hsa-miR-3929, hsa-miR-1915-5p, hsa-miR-6891-5p,
hsa-miR-6501-3p, hsa-miR-4518, hsa-miR-625-5p, hsa-miR-10a-5p, hsa-miR-6086, hsa-miR-5010-5p, hsa-miR-1247-3p, hsa-miR-548w, hsa-miR-6812-5p, hsa-miR-6768-3p, hsa-miR-3202, hsa-miR-1909-3p, hsa-miR-7850-5p, hsa-miR-4719, hsa-miR-33a-5p, hsa-miR-640, hsa-miR-4254, hsa-miR-8073, hsa-miR-3130-3p, hsa-miR-6813-3p, hsa-miR-92a-1-5p, hsa-miR-365a-3p, hsa-miR-4701-3p, hsa-miR-4690-5p, hsa-miR-6864-5p,
hsa-miR-424-5p, hsa-miR-324-3p, hsa-miR-6516-3p, hsa-miR-6884-3p, hsa-miR-3139, hsa-miR-7111-3p, hsa-miR-4519, hsa-miR-4777-5p, hsa-miR-548bb-3p, hsa-miR-4790-5p, hsa-miR-3919, hsa-miR-6757-5p, hsa-miR-548au-5p, hsa-miR-6794-5p, hsa-miR-4655-5p, hsa-miR-4508, hsa-miR-548ae-3p, hsa-miR-1257, hsa-miR-200b-3p, hsa-miR-452-5p, hsa-miR-6500-3p, hsa-miR-378a-5p, hsa-miR-4775, hsa-miR-6848-3p, hsa-miR-198,
hsa-miR-2114-5p, hsa-miR-4802-5p, hsa-miR-3934-3p, hsa-miR-4757-5p, hsa-miR-4310, hsa-miR-181d-5p, hsa-miR-6744-3p, hsa-miR-1-3p, hsa-miR-148a-5p, hsa-miR-28-5p, hsa-miR-4471, hsa-miR-24-3p, hsa-miR-5589-5p, hsa-miR-3126-5p, hsa-miR-501-3p, hsa-miR-3158-5p, hsa-miR-8084, hsa-miR-6794-3p, hsa-miR-4270, hsa-miR-520c-5p, hsa-miR-378d, hsa-miR-5007-3p, hsa-miR-378j, hsa-miR-4422, hsa-miR-3167,
hsa-miR-4496, hsa-miR-518c-3p, hsa-miR-3130-5p, hsa-miR-31-3p, hsa-miR-4791, hsa-miR-507, hsa-miR-922, hsa-miR-188-5p, hsa-miR-7161-5p, hsa-miR-4481, hsa-miR-9-5p, hsa-miR-22-3p, hsa-miR-100-3p, hsa-miR-6822-5p, hsa-miR-3166, hsa-miR-20b-5p, hsa-miR-4299, hsa-miR-548y, hsa-miR-3682-5p, hsa-miR-890, hsa-let-7a-3p, hsa-miR-6881-5p, hsa-miR-4748, hsa-miR-520a-5p, hsa-miR-24-1-5p,
hsa-miR-3972, hsa-miR-202-3p, hsa-miR-1252-3p, hsa-miR-6885-3p, hsa-miR-4676-5p, hsa-miR-9500, hsa-miR-4504, hsa-miR-204-5p, hsa-miR-4421, hsa-miR-27a-5p, hsa-miR-6839-5p, hsa-miR-4275, hsa-miR-4755-5p, hsa-miR-6787-5p, hsa-miR-508-5p, hsa-miR-6817-5p, hsa-miR-146b-3p, hsa-miR-1307-3p, hsa-miR-765, hsa-miR-5586-5p, hsa-miR-362-3p, hsa-miR-26a-2-3p, hsa-miR-3678-3p, hsa-miR-6504-3p, hsa-miR-548aq-5p,
hsa-miR-25-3p, hsa-miR-939-3p, hsa-miR-140-3p, hsa-miR-5002-3p, hsa-miR-4656, hsa-miR-8063, hsa-miR-3668, hsa-miR-4725-3p, hsa-miR-6753-5p, hsa-miR-6756-5p, hsa-miR-3140-5p, hsa-miR-3620-5p, hsa-miR-2113, hsa-miR-7157-5p, hsa-miR-4436a, hsa-miR-4668-5p, hsa-miR-5004-3p, hsa-miR-4665-3p, hsa-miR-95-3p, hsa-miR-1178-3p, hsa-miR-6810-5p, hsa-miR-2276-3p, hsa-miR-29a-3p, hsa-miR-486-3p, hsa-miR-655-3p,
hsa-miR-506-5p, hsa-miR-21-3p, hsa-miR-629-3p, hsa-miR-4475, hsa-miR-378e, hsa-miR-6815-3p, hsa-miR-656-5p, hsa-miR-3124-3p, hsa-miR-7152-5p, hsa-miR-6786-5p, hsa-miR-7106-3p, hsa-miR-4723-3p, hsa-miR-663b, hsa-miR-301b-5p, hsa-miR-4722-5p, hsa-miR-585-3p, hsa-miR-107, hsa-miR-504-3p, hsa-miR-20a-3p, hsa-miR-34c-5p, hsa-miR-5090, hsa-miR-548ay-3p, hsa-miR-4782-5p, hsa-miR-4726-5p, hsa-miR-5093,
hsa-miR-548ap-5p, hsa-miR-215-3p, hsa-miR-4282, hsa-miR-218-1-3p, hsa-miR-1263, hsa-miR-7977, hsa-miR-3141, hsa-miR-6513-5p, hsa-miR-4441, hsa-miR-20b-3p, hsa-let-7e-5p, hsa-miR-6789-3p, hsa-miR-1258, hsa-miR-6827-5p, hsa-miR-3173-3p, hsa-miR-4524b-5p, hsa-miR-183-3p, hsa-miR-4750-3p, hsa-miR-30c-2-3p, hsa-miR-1208, hsa-miR-422a, hsa-miR-4260, hsa-miR-1279, hsa-miR-6509-3p, hsa-miR-548j-5p,
hsa-miR-758-5p, hsa-miR-5003-5p, hsa-miR-4291, hsa-miR-548q, hsa-miR-4418, hsa-miR-5695, hsa-miR-329-3p, hsa-miR-3115, hsa-miR-548at-5p, hsa-miR-4776-5p, hsa-miR-5703, hsa-miR-6821-5p, hsa-miR-6819-5p, hsa-miR-4511, hsa-miR-6766-5p, hsa-miR-6874-5p, hsa-miR-1185-2-3p, hsa-miR-6865-5p, hsa-miR-4638-3p, hsa-miR-548l, hsa-miR-6853-5p, hsa-miR-661, hsa-miR-92b-3p, hsa-miR-515-3p, hsa-miR-548ah-5p,
hsa-miR-605-3p, hsa-miR-4503, hsa-miR-128-2-5p, hsa-miR-373-3p, hsa-miR-6762-3p, hsa-miR-3149, hsa-miR-31-5p, hsa-miR-6883-3p, hsa-miR-6508-3p, hsa-miR-548aq-3p, hsa-miR-3180-5p, hsa-miR-6883-5p, hsa-miR-4724-5p, hsa-miR-6836-3p, hsa-miR-4634, hsa-miR-409-5p, hsa-miR-4746-3p, hsa-miR-3914, hsa-miR-762, hsa-miR-4799-5p, hsa-miR-516a-3p, hsa-let-7c-3p, hsa-miR-4795-5p, hsa-miR-638, hsa-miR-4478,
hsa-miR-6129, hsa-miR-6833-3p, hsa-miR-3619-5p, hsa-miR-5690, hsa-miR-208a-3p, hsa-miR-1234-3p, hsa-miR-7162-5p, hsa-miR-4787-5p, hsa-miR-5680, hsa-miR-1914-5p, hsa-miR-1587, hsa-miR-3671, hsa-miR-5047, hsa-miR-518e-5p, hsa-miR-938, hsa-miR-328-5p, hsa-miR-657, hsa-miR-9-3p, hsa-miR-6877-3p, hsa-miR-1537-5p, hsa-miR-4659a-5p, hsa-miR-8066, hsa-miR-185-5p, hsa-miR-548j-3p, hsa-miR-548f-5p,
hsa-miR-190b-5p, hsa-miR-3675-3p, hsa-miR-3664-3p, hsa-miR-5088-5p, hsa-miR-4258, hsa-let-7a-2-3p, hsa-miR-7978, hsa-miR-193b-5p, hsa-miR-615-3p, hsa-miR-4687-3p, hsa-miR-525-5p, hsa-miR-133a-3p, hsa-miR-6507-3p, hsa-miR-450a-2-3p, hsa-miR-4271, hsa-miR-3617-3p, hsa-miR-2467-5p, hsa-miR-597-3p, hsa-miR-3148, hsa-miR-708-5p, hsa-miR-205-5p, hsa-miR-563, hsa-miR-758-3p, hsa-miR-1207-3p, hsa-miR-6764-3p,
hsa-miR-6838-5p, hsa-miR-644a, hsa-miR-4697-3p, hsa-miR-1262, hsa-miR-7851-3p, hsa-miR-371b-3p, hsa-miR-99b-3p, hsa-miR-103b, hsa-miR-6079, hsa-miR-4457, hsa-miR-939-5p, hsa-miR-186-5p, hsa-miR-6077, hsa-miR-4498, hsa-miR-6759-3p, hsa-miR-23b-3p, hsa-miR-4446-5p, hsa-miR-6845-5p, hsa-miR-4790-3p, hsa-miR-3145-5p, hsa-miR-454-3p, hsa-let-7c-5p, hsa-miR-3127-3p, hsa-miR-3183, hsa-miR-603,
hsa-miR-3605-5p, hsa-miR-548c-5p, hsa-miR-4709-3p, hsa-miR-4657, hsa-miR-151b, hsa-miR-6073, hsa-miR-4452, hsa-miR-548ax, hsa-let-7i-3p, hsa-miR-4693-5p, hsa-miR-323a-3p, hsa-miR-6778-5p, hsa-miR-4672, hsa-miR-29b-1-5p, hsa-miR-6892-3p, hsa-miR-568, hsa-miR-1233-3p, hsa-miR-6798-5p, hsa-miR-382-3p, hsa-miR-6732-5p, hsa-miR-548ao-5p, hsa-miR-6743-3p, hsa-miR-769-3p, hsa-miR-487b-3p, hsa-miR-1910-3p,
hsa-miR-4651, hsa-miR-597-5p, hsa-miR-1538, hsa-miR-4786-5p, hsa-miR-8085, hsa-miR-4668-3p, hsa-miR-645, hsa-miR-5000-5p, hsa-miR-4725-5p, hsa-miR-18a-5p, hsa-miR-520c-3p, hsa-miR-548c-3p, hsa-miR-6767-5p, hsa-miR-3616-5p, hsa-miR-4698, hsa-miR-6088, hsa-miR-875-3p, hsa-miR-4536-5p, hsa-miR-6878-3p, hsa-miR-659-3p, hsa-miR-4448, hsa-miR-4780, hsa-miR-125a-3p, hsa-miR-3940-5p, hsa-miR-381-3p,
hsa-miR-3117-3p, hsa-miR-423-3p, hsa-miR-196b-5p, hsa-miR-6735-3p, hsa-miR-128-1-5p, hsa-miR-590-3p, hsa-miR-3978, hsa-miR-548av-5p, hsa-miR-6792-5p, hsa-miR-380-3p, hsa-miR-7856-5p, hsa-miR-4425, hsa-miR-6736-3p, hsa-miR-140-5p, hsa-miR-7160-5p, hsa-miR-4294, hsa-miR-4306, hsa-miR-375-3p, hsa-miR-4252, hsa-miR-5011-5p, hsa-miR-6721-5p, hsa-miR-4525, hsa-miR-7108-5p, hsa-miR-548d-5p, hsa-miR-548ar-5p,
hsa-miR-548n, hsa-miR-154-3p, hsa-miR-5587-3p, hsa-miR-365a-5p, hsa-miR-7973, hsa-miR-6748-5p, hsa-miR-144-5p, hsa-miR-196b-3p, hsa-miR-6894-3p, hsa-miR-4723-5p, hsa-miR-3127-5p, hsa-miR-6507-5p, hsa-miR-3609, hsa-miR-6787-3p, hsa-miR-7114-3p, hsa-miR-4726-3p, hsa-miR-6750-5p, hsa-miR-466, hsa-miR-5197-5p, hsa-miR-3189-5p, hsa-miR-3912-5p, hsa-miR-4659b-5p, hsa-miR-200b-5p, hsa-miR-302a-5p, hsa-let-7i-5p,
hsa-miR-532-3p, hsa-miR-5581-3p, hsa-miR-6509-5p, hsa-miR-4673, hsa-miR-17-5p, hsa-miR-3529-3p, hsa-miR-199b-3p, hsa-miR-3152-3p, hsa-miR-7110-3p, hsa-miR-4633-3p, hsa-miR-516b-3p, hsa-miR-8064, hsa-miR-6870-3p, hsa-miR-652-5p, hsa-miR-5192, hsa-miR-4729, hsa-miR-155-5p, hsa-miR-3689d, hsa-miR-492, hsa-miR-3187-5p, hsa-miR-621, hsa-miR-1290, hsa-miR-1285-5p, hsa-miR-485-3p, hsa-miR-3614-5p,
hsa-miR-4755-3p, hsa-miR-3926, hsa-miR-708-3p, hsa-miR-28-3p, hsa-miR-6847-3p, hsa-miR-371b-5p, hsa-miR-6873-3p, hsa-miR-6829-5p, hsa-miR-6835-3p, hsa-miR-6865-3p, hsa-miR-664b-3p, hsa-miR-4761-3p, hsa-miR-380-5p, hsa-miR-574-5p, hsa-miR-3658, hsa-miR-6808-5p, hsa-miR-6769a-3p, hsa-miR-4661-3p, hsa-miR-539-5p, hsa-miR-6751-5p, hsa-miR-1281, hsa-miR-6813-5p, hsa-miR-873-5p, hsa-miR-452-3p, hsa-miR-6799-5p,
hsa-miR-326, hsa-miR-2682-3p, hsa-miR-132-3p, hsa-miR-297, hsa-miR-3137, hsa-miR-544b, hsa-miR-3188, hsa-miR-4311, hsa-miR-191-5p, hsa-miR-5739, hsa-miR-4691-5p, hsa-miR-4494, hsa-miR-216a-3p, hsa-miR-6758-5p, hsa-miR-548t-3p, hsa-miR-609, hsa-miR-520f-5p, hsa-miR-6874-3p, hsa-miR-17-3p, hsa-miR-516b-5p, hsa-miR-6734-3p, hsa-miR-4303, hsa-miR-6823-5p, hsa-miR-30c-5p, hsa-miR-223-3p,
hsa-miR-548s, hsa-miR-936, hsa-miR-3147, hsa-miR-6765-5p, hsa-miR-6780b-3p, hsa-miR-6887-5p, hsa-miR-6732-3p, hsa-miR-548m, hsa-miR-6740-5p, hsa-miR-373-5p, hsa-miR-3160-3p, hsa-miR-5003-3p, hsa-miR-376a-5p, hsa-miR-647, hsa-miR-323a-5p, hsa-miR-8485, hsa-miR-676-5p, hsa-miR-5579-5p, hsa-miR-3688-3p, hsa-miR-770-5p, hsa-miR-5583-3p, hsa-miR-138-5p, hsa-miR-3691-5p, hsa-miR-1227-3p, hsa-miR-5195-3p,
hsa-miR-6126, hsa-miR-4704-3p, hsa-miR-203a-3p, hsa-miR-146b-5p, hsa-miR-7844-5p, hsa-miR-6852-5p, hsa-miR-759, hsa-miR-148a-3p, hsa-miR-98-3p, hsa-miR-6783-3p, hsa-miR-1268b, hsa-miR-3663-5p, hsa-miR-4315, hsa-miR-4666a-3p, hsa-miR-383-5p, hsa-miR-4782-3p, hsa-miR-409-3p, hsa-miR-518b, hsa-miR-372-3p, hsa-miR-3200-5p, hsa-miR-520h, hsa-miR-6510-3p, hsa-miR-3670, hsa-miR-2467-3p, hsa-miR-519a-5p,
hsa-miR-8080, hsa-miR-3074-3p, hsa-miR-4501, hsa-miR-324-5p, hsa-miR-3122, hsa-miR-155-3p, hsa-miR-3925-5p, hsa-miR-212-5p, hsa-miR-3622a-3p, hsa-miR-4325, hsa-miR-3672, hsa-miR-300, hsa-miR-3116, hsa-miR-4639-3p, hsa-miR-5685, hsa-miR-935, hsa-miR-34c-3p, hsa-miR-889-5p, hsa-miR-7113-5p, hsa-miR-4768-5p, hsa-miR-4694-3p, hsa-miR-6847-5p, hsa-miR-374b-5p, hsa-miR-19a-3p, hsa-miR-1295b-5p,
hsa-miR-6837-5p, hsa-miR-4797-3p, hsa-miR-7703, hsa-miR-521, hsa-miR-4740-3p, hsa-miR-4731-3p, hsa-miR-4251, hsa-miR-4420, hsa-miR-1180-5p, hsa-miR-4433b-5p, hsa-miR-7112-3p, hsa-miR-4297, hsa-miR-7853-5p, hsa-miR-6502-5p, hsa-miR-203a-5p, hsa-miR-5189-3p, hsa-miR-2909, hsa-miR-6516-5p, hsa-miR-613, hsa-miR-6891-3p, hsa-miR-6133, hsa-miR-4717-3p, hsa-miR-10b-5p, hsa-miR-15a-3p, hsa-miR-378h,
hsa-miR-30c-1-3p, hsa-miR-148b-5p, hsa-miR-608, hsa-miR-4307, hsa-miR-635, hsa-miR-1248, hsa-miR-5189-5p, hsa-miR-517-5p, hsa-miR-216b-3p, hsa-miR-6800-3p, hsa-miR-378c, hsa-miR-502-5p, hsa-miR-548as-3p, hsa-miR-4700-3p, hsa-miR-139-3p, hsa-miR-449b-3p, hsa-miR-206, hsa-miR-4434, hsa-miR-520b-3p, hsa-miR-4756-3p, hsa-miR-5702, hsa-miR-6739-3p, hsa-miR-4635, hsa-miR-4424, hsa-miR-548d-3p,
hsa-miR-4786-3p, hsa-miR-2861, hsa-miR-331-5p, hsa-miR-3119, hsa-miR-4497, hsa-miR-6783-5p, hsa-miR-6785-3p, hsa-miR-4645-3p, hsa-miR-6867-3p, hsa-miR-138-2-3p, hsa-miR-382-5p, hsa-miR-6769b-5p, hsa-miR-1273h-3p, hsa-miR-1292-3p, hsa-miR-802, hsa-miR-7107-5p, hsa-miR-2054, hsa-miR-1250-3p, hsa-miR-6824-3p, hsa-miR-139-5p, hsa-miR-3175, hsa-miR-6771-3p, hsa-miR-3677-5p, hsa-miR-6886-3p, hsa-miR-3615,
hsa-miR-7150, hsa-miR-7854-3p, hsa-miR-4484, hsa-miR-137-3p, hsa-miR-6894-5p, hsa-miR-874-5p, hsa-miR-1911-3p, hsa-miR-320d, hsa-miR-4804-3p, hsa-miR-3617-5p, hsa-miR-7-5p, hsa-miR-6802-5p, hsa-miR-4463, hsa-miR-3134, hsa-miR-6506-5p, hsa-miR-3690, hsa-miR-1825, hsa-miR-4643, hsa-miR-5572, hsa-miR-5588-5p, hsa-miR-6760-3p, hsa-miR-7154-5p, hsa-miR-3691-3p, hsa-miR-5196-5p, hsa-miR-6515-3p,
hsa-miR-4263, hsa-miR-4789-3p, hsa-miR-6820-3p, hsa-miR-2115-3p, hsa-miR-1277-5p, hsa-miR-4770, hsa-miR-548ad-5p, hsa-miR-633, hsa-miR-6830-3p, hsa-miR-6871-3p, hsa-miR-4781-5p, hsa-miR-4524a-3p, hsa-miR-6718-5p, hsa-miR-27b-5p, hsa-miR-598-5p, hsa-miR-298, hsa-miR-1193, hsa-miR-4659a-3p, hsa-miR-6809-3p, hsa-miR-650, hsa-miR-619-3p, hsa-miR-328-3p, hsa-miR-329-5p, hsa-miR-2278, hsa-miR-1226-5p,
hsa-miR-4676-3p, hsa-miR-302d-5p, hsa-miR-4638-5p, hsa-miR-320b, hsa-miR-590-5p, hsa-miR-203b-5p, hsa-miR-4324, hsa-miR-8075, hsa-miR-5195-5p, hsa-miR-6134, hsa-miR-4473, hsa-miR-346, hsa-miR-454-5p, hsa-miR-1256, hsa-miR-7843-3p, hsa-miR-548as-5p, hsa-miR-892c-3p, hsa-miR-654-5p, hsa-miR-7156-5p, hsa-miR-6748-3p, hsa-miR-3190-5p, hsa-miR-4716-5p, hsa-miR-130b-3p, hsa-miR-3664-5p, hsa-miR-1468-3p,
hsa-miR-1908-5p, hsa-miR-6779-5p, hsa-miR-3921, hsa-miR-7112-5p, hsa-miR-548an, hsa-miR-1293, hsa-miR-338-3p, hsa-miR-3123, hsa-miR-1912-3p, hsa-miR-301a-3p, hsa-miR-30d-3p, hsa-miR-219a-5p, hsa-miR-3132, hsa-miR-3065-5p, hsa-miR-95-5p, hsa-miR-92a-2-5p, hsa-miR-670-5p, hsa-miR-7111-5p, hsa-miR-4493, hsa-miR-630, hsa-miR-497-5p, hsa-miR-3606-5p, hsa-miR-5693, hsa-miR-564, hsa-miR-455-5p,
hsa-miR-124-5p, hsa-miR-3667-5p, hsa-miR-510-3p, hsa-miR-6745, hsa-miR-6856-3p, hsa-miR-6081, hsa-miR-4753-5p, hsa-miR-3176, hsa-miR-4317, hsa-miR-127-5p, hsa-miR-502-3p, hsa-miR-4718, hsa-miR-8083, hsa-miR-4732-5p, hsa-miR-6846-5p, hsa-miR-339-5p, hsa-miR-449a, hsa-miR-128-3p, hsa-miR-744-5p, hsa-miR-3177-5p, hsa-let-7d-5p, hsa-miR-4694-5p, hsa-miR-5694, hsa-miR-451b, hsa-miR-3943,
hsa-miR-4458, hsa-miR-6131, hsa-miR-138-1-3p, hsa-miR-511-3p, hsa-miR-6823-3p, hsa-miR-548ac, hsa-miR-6768-5p, hsa-miR-6738-3p, hsa-miR-192-3p, hsa-miR-3128, hsa-miR-4465, hsa-miR-5688, hsa-miR-4784, hsa-miR-3922-5p, hsa-miR-103a-3p, hsa-miR-4288, hsa-miR-6740-3p, hsa-miR-125b-5p, hsa-miR-662, hsa-miR-3121-3p, hsa-miR-6737-5p, hsa-miR-4522, hsa-miR-4658, hsa-let-7b-3p, hsa-miR-4524a-5p,
hsa-miR-6843-3p, hsa-miR-4756-5p, hsa-miR-6514-3p, hsa-miR-4430, hsa-miR-504-5p, hsa-miR-2114-3p, hsa-miR-6806-5p, hsa-miR-7159-5p, hsa-miR-125b-2-3p, hsa-miR-6511b-3p, hsa-miR-6752-5p, hsa-miR-520g-3p, hsa-miR-196a-3p, hsa-miR-200a-3p, hsa-miR-3973, hsa-miR-548t-5p, hsa-miR-6864-3p, hsa-miR-3659, hsa-miR-548ak, hsa-miR-6769b-3p, hsa-miR-18b-3p, hsa-miR-18a-3p, hsa-miR-1245b-3p, hsa-miR-587, hsa-miR-3927-5p,
hsa-miR-4803, hsa-miR-92b-5p, hsa-miR-4527, hsa-miR-6090, hsa-miR-6763-3p, hsa-miR-1266-5p, hsa-miR-653-3p, hsa-miR-4480, hsa-miR-1261, hsa-miR-374a-5p, hsa-miR-183-5p, hsa-miR-3133, hsa-miR-877-3p, hsa-miR-6072, hsa-miR-411-5p, hsa-miR-152-3p, hsa-miR-8068, hsa-miR-6873-5p, hsa-miR-330-3p, hsa-miR-891b, hsa-miR-4432, hsa-miR-4437, hsa-miR-4716-3p, hsa-miR-557, hsa-miR-6744-5p,
hsa-miR-4715-5p, hsa-miR-4482-5p, hsa-miR-7154-3p, hsa-miR-6761-5p, hsa-miR-5701, hsa-miR-4273, hsa-miR-221-3p, hsa-miR-4753-3p, hsa-miR-6512-5p, hsa-miR-3611, hsa-miR-3194-3p, hsa-miR-510-5p, hsa-miR-16-5p, hsa-miR-5010-3p, hsa-miR-623, hsa-miR-199a-5p, hsa-miR-1287-5p, hsa-miR-654-3p, hsa-miR-496, hsa-miR-592, hsa-miR-432-3p, hsa-miR-646, hsa-miR-3621, hsa-miR-5582-5p, hsa-miR-4766-5p,
hsa-miR-337-3p, hsa-miR-4266, hsa-miR-4516, hsa-miR-4506, hsa-miR-6782-5p, hsa-miR-670-3p, hsa-miR-589-3p, hsa-miR-146a-5p, hsa-miR-433-5p, hsa-miR-3150b-3p, hsa-miR-361-3p, hsa-miR-3912-3p, hsa-miR-451a, hsa-miR-548x-3p, hsa-miR-23c, hsa-miR-5009-3p, hsa-miR-5684, hsa-miR-5699-5p, hsa-miR-3714, hsa-miR-4308, hsa-miR-5089-5p, hsa-miR-4685-3p, hsa-miR-3151-5p, hsa-miR-3928-5p, hsa-miR-1275,
hsa-miR-148b-3p, hsa-miR-4660, hsa-miR-485-5p, hsa-miR-4641, hsa-miR-503-5p, hsa-miR-4483, hsa-miR-146a-3p, hsa-miR-1252-5p, hsa-miR-3942-3p, hsa-miR-6893-3p, hsa-miR-548aw, hsa-miR-488-3p, hsa-miR-6811-3p, hsa-miR-6772-3p, hsa-miR-515-5p, hsa-miR-3606-3p, hsa-miR-4433a-5p, hsa-miR-6502-3p, hsa-miR-4646-5p, hsa-miR-3153, hsa-miR-4687-5p, hsa-miR-4492, hsa-miR-6741-3p, hsa-miR-4682, hsa-miR-888-3p,
hsa-miR-1908-3p, hsa-miR-143-3p, hsa-let-7f-2-3p, hsa-miR-7109-5p, hsa-miR-1179, hsa-miR-637, hsa-miR-4710

microRNA set: Focal adhesion
